PMC9314667-Table 1.xlsx-Regulons-SOX4 SOX4
Homo sapiens, Enrichr library Rummagene transcription factors

Study: PMC9314667
Set type: gene sets mined from supplementary tables of open-access papers
Resource: https://rummagene.com/

Genes (313):
ABR, ACTR3, ADNP, ADRB2, AFF4, AKAP13, ALDH2, ANKRD11, AP1S2, AP2B1, APLP2, ARID1A, ARID5B, ASAH1, ATP1A1, ATP5MC3, B3GALNT1, BASP1, BAZ2B, BCAN, BCL11A, BDH2, BPTF, CAMKK2, CAND1,
CANX, CBFA2T2, CBFB, CCND1, CCNG1, CDC42EP3, CDH19, CDH3, CDK17, CDKN1B, CDYL, CELF2, CHD7, CHKA, CHMP1B, CHN2, CHST10, CNOT6, CNTN1, CPE, CPNE1, CRABP1, CTBP2, CTHRC1, CTNNB1,
DAB2, DAB2IP, DAPK1, DBN1, DCAF8, DCT, DENND2B, DIP2B, DIP2C, DLX5, DNMT3A, DPP4, DPYSL2, DPYSL5, DYNC1H1, DYNLL2, E2F3, EFHD1, EGR1, ELF1, EPB41, EPHA4, EPS15, FAM124A, FAM161A,
FAM53B, FARP1, FBLN1, FBXO11, FEZ1, FGD4, FGF9, FGFR1, FKBP1A, FKBP1C, FKBP5, FN1, FNIP2, FOS, FXYD6, FXYD6P3, FYN, FZD3, GAB2, GAB4, GAS7, GDPD5, GFOD2, GGNBP2, GLUL,
GNAL, GNAS, GON4L, GPRC5B, GSTM4, GSTO1, HDAC4, HEBP2, HIC2, HLX, HMG20B, HOOK3, HOXA10, HSD17B12, HSP90AB1, HSP90AB3P, ID2, ID3, IFT81, IGF1, INPP4B, IVNS1ABP, JAM3, JARID2, KCNJ12,
KCNJ18, KCTD2, KDM2A, KDM4B, KDM5B, KIF1B, KIF26B, KIF5C, KLF6, KLHL24, KMT5B, LDB1, LHX6, LIMD2, LMBR1L, LMF1, LONP2, LPCAT2, LRFN4, LRP12, LRP5, LRRC4, LRRC8B, LYRM2, MAF,
MAP2K6, MAP4K3, MAPK1, MAPK10, MARCKS, MARCKSL1, MBOAT2, MBP, MDM2, MEF2C, MEGF9, METTL9, MGAT4A, MGMT, MGST3, MICOS10-NBL1, MITF, MMP17, MPZ, MSI2, MTUS1, MXI1, MYO16, MYOZ2, NARF,
NBL1, NCAM1, NCK2, NEDD9, NIN, NOL4L, NR4A1, NR4A3, NUDT3, NUDT4, NUFIP2, OLFM1, ONECUT2, OSBPL2, OSBPL8, OTUD7B, PAQR8, PDE10A, PDE4DIP, PDE9A, PHACTR2, PHF20, PHF20L1, PIK3R1, PITX2,
PLP1, PLXNA1, POGK, POLD4, POU3F1, PPARGC1A, PPDPF, PRDX2, PRKD3, PRP4K, PSD3, PSMA7, PTK7, PTMA, PTPN1, PTPRS, QDPR, QKI, QPCT, RAB1A, RADIL, RALGDS, RAP1GAP, RAP2A, RASGEF1A,
RBBP4, RBM38, RBM41, RFLNB, RIMKLB, RIPK4, RMND5A, RTN4, SEMA5A, SEMA6D, SESN3, SGK1, SH3BGRL, SH3BP5, SH3YL1, SHCBP1, SHF, SIAH1, SLC23A2, SLC6A17, SLC7A2, SLC7A8, SMARCAD1, SMARCC1, SNAI2,
SNN, SORBS1, SORT1, SOX4, SOX6, SPTAN1, SPTBN1, SPTBN2, SRSF10, SS18L1, SSPN, SSTR2, STK38L, STMN1, SVBP, SWAP70, SYT11, SYTL2, TANC1, TBX2, TCEA2, TCF3, TET1, TFAP2A, THSD7A,
TLE3, TMEM215, TMEM94, TNRC6C, TP53I11, TPM3, TRAF4, TRIB1, TRIB2, TRIT1, TTYH3, TUBA1A, TUBB2A, TUBB2B, TYRP1, UBAP2L, UGP2, VEPH1, VLDLR, WIPI1, WNK2, YPEL2, YY1, YY1AP1, ZCCHC14,
ZEB2, ZFAND3, ZFAND5, ZFTRAF1, ZNF184, ZNF281, ZNF362, ZNF397, ZNF451, ZNF462, ZNF532, ZNF593, ZNF664
